# chromones

Organism: Homo sapiens
Source: Harmonizome dataset Phosphosite Textmining Biological Term Annotations
Set type: biological term
Association: protein-biological term associations by occurrence of biological term in abstracts of publications describing phosphosite on protein
Measurement: association by text-mining

A chromenone that consists of a 1,4-benzopyrone skeleton and its substituted derivatives thereof. (Chemical Entities of Biological Interest Ontology, CHEBI_23238)

Genes (93):
- ACE (angiotensin I converting enzyme)
- ADRB2 (adrenoceptor beta 2)
- AKT1 (AKT serine/threonine kinase 1)
- AKT2 (AKT serine/threonine kinase 2)
- ALK (ALK receptor tyrosine kinase)
- AR (androgen receptor)
- ATM (ATM serine/threonine kinase)
- BAD (BCL2 associated agonist of cell death)
- BAX (BCL2 associated X, apoptosis regulator)
- BCL2L11 (BCL2 like 11)
- BRAF (B-Raf proto-oncogene, serine/threonine kinase)
- CDKN1A (cyclin dependent kinase inhibitor 1A)
- CDKN1B (cyclin dependent kinase inhibitor 1B)
- CFL1 (cofilin 1)
- CHUK (component of inhibitor of nuclear factor kappa B kinase complex)
- CREB1 (cAMP responsive element binding protein 1)
- CTNNB1 (catenin beta 1)
- EGFR (epidermal growth factor receptor)
- EIF2B5 (eukaryotic translation initiation factor 2B subunit epsilon)
- EIF4B (eukaryotic translation initiation factor 4B)
- EIF4E (eukaryotic translation initiation factor 4E)
- EIF4EBP1 (eukaryotic translation initiation factor 4E binding protein 1)
- EP300 (EP300 lysine acetyltransferase)
- EPOR (erythropoietin receptor)
- ESR1 (estrogen receptor 1)
- ETS2 (ETS proto-oncogene 2, transcription factor)
- EZH2 (enhancer of zeste 2 polycomb repressive complex 2 subunit)
- FOXO1 (forkhead box O1)
- FOXO3 (forkhead box O3)
- GSK3A (glycogen synthase kinase 3 alpha)
- GSK3B (glycogen synthase kinase 3 beta)
- H2AX (H2A.X variant histone)
- H2BC3 (H2B clustered histone 3)
- IFI16 (interferon gamma inducible protein 16)
- IGFBP3 (insulin like growth factor binding protein 3)
- IKBKB (inhibitor of nuclear factor kappa B kinase subunit beta)
- IL16 (interleukin 16)
- INSR (insulin receptor)
- IRS1 (insulin receptor substrate 1)
- ITPR1 (inositol 1,4,5-trisphosphate receptor type 1)
- JAK2 (Janus kinase 2)
- JUN (Jun proto-oncogene, AP-1 transcription factor subunit)
- KCNJ11 (potassium inwardly rectifying channel subfamily J member 11)
- MAP2K1 (mitogen-activated protein kinase kinase 1)
- MAP2K4 (mitogen-activated protein kinase kinase 4)
- MAPK1 (mitogen-activated protein kinase 1)
- MAPK14 (mitogen-activated protein kinase 14)
- MAPK3 (mitogen-activated protein kinase 3)
- MDM2 (MDM2 proto-oncogene)
- MET (MET proto-oncogene, receptor tyrosine kinase)
- MTOR (mechanistic target of rapamycin kinase)
- MYL12B (myosin light chain 12B)
- NFKBIA (NFKB inhibitor alpha)
- NOS3 (nitric oxide synthase 3)
- NR3C1 (nuclear receptor subfamily 3 group C member 1)
- PAWR (pro-apoptotic WT1 regulator)
- PDPK1 (3-phosphoinositide dependent protein kinase 1)
- PIK3CD (phosphatidylinositol-4,5-bisphosphate 3-kinase catalytic subunit delta)
- PIK3R1 (phosphoinositide-3-kinase regulatory subunit 1)
- PIM1 (Pim-1 proto-oncogene, serine/threonine kinase)
- POLR2A (RNA polymerase II subunit A)
- PPP1R14A (protein phosphatase 1 regulatory inhibitor subunit 14A)
- PRKAA1 (protein kinase AMP-activated catalytic subunit alpha 1)
- PRKCD (protein kinase C delta)
- PRKCI (protein kinase C iota)
- PRKCZ (protein kinase C zeta)
- PRKDC (protein kinase, DNA-activated, catalytic subunit)
- PTEN (phosphatase and tensin homolog)
- PTK2 (protein tyrosine kinase 2)
- RAC1 (Rac family small GTPase 1)
- RAF1 (Raf-1 proto-oncogene, serine/threonine kinase)
- RB1 (RB transcriptional corepressor 1)
- RELA (RELA proto-oncogene, NF-kB subunit)
- RET (ret proto-oncogene)
- RNF11 (ring finger protein 11)
- RPLP2 (ribosomal protein lateral stalk subunit P2)
- RPS6 (ribosomal protein S6)
- RPS6KA1 (ribosomal protein S6 kinase A1)
- RPS6KB1 (ribosomal protein S6 kinase B1)
- SGK1 (serum/glucocorticoid regulated kinase 1)
- SHC1 (SHC adaptor protein 1)
- SLC12A3 (solute carrier family 12 member 3)
- SMAD1 (SMAD family member 1)
- SMAD5 (SMAD family member 5)
- SRC (SRC proto-oncogene, non-receptor tyrosine kinase)
- STAT1 (signal transducer and activator of transcription 1)
- STAT3 (signal transducer and activator of transcription 3)
- STAT5A (signal transducer and activator of transcription 5A)
- STAT5B (signal transducer and activator of transcription 5B)
- STK4 (serine/threonine kinase 4)
- SYTL1 (synaptotagmin like 1)
- TP53 (tumor protein p53)
- VAV2 (vav guanine nucleotide exchange factor 2)
